GO term: AP-3 adaptor complex
Species: Xenopus tropicalis
Database: Gene Ontology annotations
Description: A heterotetrameric AP-type membrane coat adaptor complex that consists of beta3, delta, mu3 and sigma3 subunits and is found associated with endosomal membranes. AP-3 does not appear to associate with clathrin in all organisms. In at least humans, the AP-3 complex can be heterogeneric due to the existence of multiple subunit isoforms encoded by different genes (beta3A and beta3B, mu3A and mu3B, and sigma3A and sigma3B).
Identifier: GO:0030123
Parent terms: is a AP-type membrane coat adaptor complex
Aspect: cellular component
Evidence codes: IBA biological aspect of ancestor; IEA electronic annotation

Genes annotated directly (2):
- ap3d1 (adaptor related protein complex 3 subunit delta 1): part of, IEA; IBA
- ap3m2 (adaptor related protein complex 3 subunit mu 2): part of, IBA

Genes annotated directly: part of, IEA (4):
- ap3s1 (adaptor related protein complex 3 subunit sigma 1)
- ap3b1 (adaptor related protein complex 3 subunit beta 1)
- ap3b2 (adaptor related protein complex 3 subunit beta 2)
- ap3s2 (adaptor related protein complex 3 subunit sigma 2)
